Disease: spermatogenic failure 84
Species: Xenopus laevis
Database: Alliance of Genome Resources disease annotations
Description: A spermatogenic failure characterized by multiple morphologic abnormalities of the sperm flagella, resulting in severely reduced motility, that has material basis in homozygous or compound heterozygous mutation in the CFAP61 gene on chromosome 20p11.23.
Identifier: DOID:0070583
Synonyms: SPGF84
Parent terms: is a autosomal recessive disease; is a spermatogenic failure
Evidence codes: IEA electronic annotation

Associated genes (1):
- cfap61.L (cilia and flagella associated protein 61 L homeolog): implicated via orthology, IEA based on CFAP61 (Hsa)
